PLEKHM2
Homo sapiens, miEAA, miRTarBase mature

microRNAs (30):
- hsa-miR-124-3p
- hsa-miR-16-5p
- hsa-miR-3074-5p
- hsa-miR-3124-3p
- hsa-miR-3125
- hsa-miR-3622a-3p
- hsa-miR-3622b-3p
- hsa-miR-3667-3p
- hsa-miR-3916
- hsa-miR-4297
- hsa-miR-455-3p
- hsa-miR-4722-3p
- hsa-miR-4750-3p
- hsa-miR-4768-3p
- hsa-miR-497-3p
- hsa-miR-548as-3p
- hsa-miR-5581-5p
- hsa-miR-6077
- hsa-miR-615-5p
- hsa-miR-665
- hsa-miR-6715a-3p
- hsa-miR-6727-3p
- hsa-miR-6747-3p
- hsa-miR-6776-3p
- hsa-miR-6840-3p
- hsa-miR-6846-3p
- hsa-miR-6859-3p
- hsa-miR-6859-5p
- hsa-miR-7152-5p
- hsa-miR-744-5p
